# sitosterolemia 2

Organism: Homo sapiens
Source: GenCC gene-disease validity submissions

Genes (1):
- ABCG5 (ATP binding cassette subfamily G member 5): definitive (autosomal recessive, G2P) PMID:1350991 PMID:11099417; strong (autosomal recessive, PanelApp Australia) PMID:23556150 PMID:32546081

Identifier: MONDO:0020748
